Organism: Homo sapiens
Source: Harmonizome dataset HMDB Metabolites of Enzymes
Set type: metabolite
Association: protein-metabolite associations by manual literature curation
Measurement: association by literature curation

Genes (34):
APOE MOGAT1 MTTP LIPC CPT1A PNPLA4 CPT2 PNLIPRP1 MOGAT3 CD36 APOC3 PNLIP CES1 SLC27A1 PLB1 LIPA LPL P4HB LIPE APOA4 DGAT2 LIPG MOGAT2 APOB CPT1B
CETP APOA1 PNPLA3 APOA5 CEL MGLL PNLIPRP2 LIPF DGAT1

Gene set: TG(22:1(13Z)/20:4(8Z,11Z,14Z,17Z)/22:1(13Z))
Link: http://www.hmdb.ca/metabolites/HMDB51833
